# protrusion

Organism: Homo sapiens
Source: Harmonizome dataset GeneRIF Biological Term Annotations
Set type: biological term
Association: gene-biological term associations from literature-supported statements describing functions of genes
Measurement: association by literature curation

Genes (29):
- RRAS (RAS related)
- SUMO1 (small ubiquitin like modifier 1)
- ARHGEF7 (Rho guanine nucleotide exchange factor 7)
- CTTN (cortactin)
- RASGRF2 (Ras protein specific guanine nucleotide releasing factor 2)
- HERC1 (HECT and RLD domain containing E3 ubiquitin protein ligase family member 1)
- TLR4 (toll like receptor 4)
- ARRB1 (arrestin beta 1)
- PPFIA1 (PPFI scaffold protein A1)
- ITGB1 (integrin subunit beta 1)
- PTK2 (protein tyrosine kinase 2)
- CFTR (CF transmembrane conductance regulator)
- ERBB2 (erb-b2 receptor tyrosine kinase 2)
- VIL1 (villin 1)
- CORO1B (coronin 1B)
- SSH1 (slingshot protein phosphatase 1)
- PCSK9 (proprotein convertase subtilisin/kexin type 9)
- LY96 (lymphocyte antigen 96)
- OCLN (occludin)
- AKT1 (AKT serine/threonine kinase 1)
- ENPP2 (ectonucleotide pyrophosphatase/phosphodiesterase 2)
- RHOA (ras homolog family member A)
- RAC1 (Rac family small GTPase 1)
- WDR1 (WD repeat domain 1)
- SRGAP2 (SLIT-ROBO Rho GTPase activating protein 2)
- TXNRD1 (thioredoxin reductase 1)
- ICAM1 (intercellular adhesion molecule 1)
- ACHE (acetylcholinesterase (Yt blood group))
- FGF2 (fibroblast growth factor 2)
